Gene list: urinary bladder cancer cell
Species: Homo sapiens
Database: Harmonizome dataset TISSUES Text-mining Tissue Protein Expression Evidence Scores
Description: Cancer cell of the organ responsible for temporarily holding urine after it leaves the kidneys. (BRENDA Tissue and Enzyme Source Ontology, BTO_0000362)
Set type: tissue
Association: protein-tissue associations from automated text-mining of biomedical literature
Measurement: association by text-mining

Genes (913):
UCA1, TP53, CDH1, UPK2, BIRC5, HRAS, CASP3, AKT1, EGFR, TNFSF10, BAX, PIGU, CCND1, ELAVL3, ARHGDIB, CDKN1A, C11ORF48, MMP9, DEPDC1, LRIG1, CCNB1, CKAP4, MTSS1, FGFR3, CDH2,
MMP2, BCL2L1, XIAP, ANXA5, HEPACAM, CDK2, CDKN2A, CDC25C, TLNRD1, CASP9, TMED5, CCDC18, IFNA1, IFNL2, FZD8, CDK4, PTGS2, KIF20B, CASP8, ILK, MCRIP2, ZEB1, UBXN4, RNH1, MTOR,
LOXL4, HBEGF, TERT, IGFBP7, CD82, MIR145, PGGT1B, ZNF189, GALNT1, PSCA, RALGAPA2, PTEN, IL2, EREG, CDKAL1, PARP1, NEK6, BPTF, DDX39A, SYNPO2, H2AC6, EIF3B, EIF5A2, STAT3, RALB,
JUP, JUN, BIRC7, TNF, EZH2, MED19, F3, COL18A1, SPRR2B, TYMP, FN1, CSF2, RB1, MIR100, GSN, BCL2, CD44, RASSF1, HNF4G, MET, HIC2, RASAL2, E2F3, KIR2DS4, HYAL1,
RALA, DIABLO, F7, FANCF, HSP90AA1, ERBB2, GSTP1, PTPN23, KISS1, ZEB2, ELAVL2, UPK1B, ENDOG, TIPARP, AR, BUD23, RREB1, TBL2, PLAU, IGKV3-20, IL1A, SRC, STAG2, NAT1, CDK1,
MRE11, RPRM, KIF16B, TYMS, PTPN21, PXN, PAQR3, FGF1, HIPK2, FGF2, SOCS4, MAGEA8, BUB3, PKN3, CSF3R, SOCS7, UPK3A, GFUS, CDH3, HGF, ABCB1, HDAC9, UPK3B, LPGAT1, ABCC3,
SERPINB5, BAIAP2L1, IFNA2, C1QTNF6, SLC7A5, RARB, ERRFI1, EVI5, PCNA, FGFR2, FADD, STEAP1, CSF3, GJB2, ICAM1, NPM1, DNMT1, MIR19A, DKK3, NKX2-8, IFNA6, GPR87, LRIG3, PMF1, DIXDC1,
MAPK8, CLIC3, SPAM1, CDK6, EDIL3, MIR133B, DAPK1, AREG, THOC1, BRMS1, TBX3, ODC1, HMGN5, BRMS1L, CALR, TSPO, ITIH5, HAS2, NUPR1, ROCK1P1, IGHG2, CD59, CPLX2, PKN2, CNTN3,
XAF1, PPARG, PLAUR, SKP2, CFLAR, MDM2, NNMT, ASXL2, ANKRD6, GOLGA5, IL1B, SRPRA, PLK1, RUNX3, EIF2AK3, PPM1D, UNC5D, CTTN, UNC5B, BAP1, KDM4A, FASLG, FGFR1, MIR203A, SRSF1,
CDK10, CSTF2, WEE1, XPC, GSTA1, CCNF, MAGEA9, MAGEA9B, MRPL12, ROCK1, LUZP4, CXADR, SP4, MDK, PMS1, SERPINB2, GAS1, THBS1, ANG, MT1A, KRT8, NQO1, IL3, MSI2, LIAS,
USP22, SALL3, POR, F2, GLI1, PODN, IL6, ID1, SMC1B, MYEOV, LOX, GSTA3, CDKN1B, GSTA4, GSTA2, TIMP2, BMI1, KIF11, IFNB1, MUC7, TGFBR1, TNFRSF10B, SNPH, HPD, CASP7,
EPAS1, NBR1, MLH1, ERCC4, CLINT1, PLG, MT1B, RNMT, NENF, MTAP, SUZ12, LOXL1, TF, HMBS, ACCS, PKN1, SLC25A26, KDM5B, COTL1, ARHGEF25, MSH3, IGF1R, CXCL8, DNTT, DNMT3A,
KRT20, LRP1B, TWIST1, IGHV3-30, ATM, BSG, ESR1, PKP3, RAC3, CCND2, ERCC1, CDC25A, LZTS1, RAC1, RHOBTB2, IGF2, H2AZ1, CDKN2B, CLSPN, H3-7, YBX2, UBIAD1, SENP6, TFPI, AIFM1,
RIOX2, DLEC1, TIMP1, H3-3B, H3-3A, TGFB1, SMC1A, HAS1, ZYX, PA2G4, TRPV2, CCNA1, PAK1, NR4A2, KDM1A, HLA-B, MAPK14, MTA1, TPM3, CD40, WIF1, EP300, KRT18, MAGEA3, DPYD,
KIR3DL1, IGF1, PHF12, HAS3, BTG2, DDIT3, SESN2, KRTAP11-1, EXOSC4, OPCML, MST1R, E2F1, PRIMA1, HNRNPF, KRT13, ANXA8, RGS6, PPP1R13L, BIRC2, MTUS1, MMP13, MIR21, CDC25B, NUMA1, ITGA6,
KLF5, XRCC6, ZNF35, BECN1, MT1F, GPRC5A, KDM5A, WNT5A, LMAN1, BUB1B, MYL11, TNFRSF12A, UNC5A, MVP, CD4, H2AC7, H2AC14, H2AC12, FOXQ1, H2AJ, PLCE1, RAP1A, SLC29A3, BLMH, MACROH2A2,
H2AC17, H2AB1, H2AB2, H2AZ2, H2AC11, GSK3B, ING4, IL20RA, H2AC4, H2AC8, FGFRL1, HBP1, FERMT2, CSF1, CTNNB1, ITGA3, MMP1, FLT1, HMGN2, MUC1, EVC, DEFB1, ACTN4, RPS6KB1, ABCG2,
CXCR4, UPK1A, MZF1, AK3, RPL5, CRBN, PDPN, MT3, NBL1, IDO1, FAXDC2, CT47A9, CGB7, CGB5, CGB3, CGB8, CTSB, DCAF11, CPSF2, ART1, SH3GL2, GSTM2, TUG1, TNFRSF1A, TPX2,
NDRG1, LUC7L3, KCNK10, NF2, EIF3G, DOCK1, MSN, CPSF3, ANKRD11, IFI16, GPC1, HGS, CD6, CNOT1, CRK, ARHGAP35, PLEKHB1, MAP2K3, HAT1, FNBP1, DPPA4, SAA4, DNA2, POU6F1, EIF4EBP1,
SFI1, CEACAM1, TGFBR3, PRAMEF12, IRF9, PML, BRAP, EOLA2, CAV1, HBA1, STAM, HBA2, RGMA, XPO5, CFC1, PPARD, SLC23A2, CD74, NPHS1, EFNA1, CD27, BCLAF1, APAF1, ODF1, CA6,
FGA, CASP2, MCM2, DACH1, PRB2, SERTAD1, AKT3, TLR4, RPE, CAT, CCL22, COX5A, AHRR, NFKBIA, RALGDS, MORF4, SCIN, NBN, POU3F3, GPI, LRRC28, VEGFA, MANEA, NRG2, HIF1A,
EIF3M, FOXG1, SLC27A3, MCM7, CHUK, PHLPP2, MIR10A, TACC3, MEFV, BTC, HPGD, BID, LYPD3, TRIP10, TUBA1B, CPSF1, CDC6, ABCB6, KRT10, ZHX2, MICB, ERV3-1, MYCN, ESRRB, SOD2,
ZFX, FOXO3, KDR, TYK2, AMELY, AMELX, NOS3, POU3F2, HSPA9, DNMT3B, HNRNPAB, S100A11, EPHA2, NBPF8, NR2C2, DHCR24, VCAM1, VEGFC, CA9, LRRC4, SPG7, PDZD2, PODXL, OR2AG1, RPS24,
SEPHS1, TFRC, BMP10, ZBTB7A, FABP4, KRT7, IL21, CPM, RBM3, PSMC6, CDC7, TMEM51, PPP3CA, HMGB1, CSK, RAB25, HOXB2, TNFRSF10A, B3GALNT1, PLS3, MYL12B, STK24, ENTPD5, PTPRN2, HARS1,
FGF9, OCLN, DDX46, SPINK1, CEP43, CLEC3A, ABCF1, BNIP3, SAMM50, IL17F, DAG1, MIR96, NR1I2, SELE, LTA, PTPRF, MCM5, AP4M1, CLEC2B, MAP4K1, CLEC10A, PTPN13, DUSP1, TIE1, GPX1,
PRDX2, CNTN2, SCO2, AMFR, PYM1, MAD2L2, FLT4, ALDH1A2, COL5A1, SPR, CASP10, GPX4, FGF4, GPX5, LPO, EDN1, CCNH, MAPK10, ZNF175, REST, CIRBP, ERMAP, ERBB4, AQP7, MIR214,
MALL, LALBA, CHST7, CYBB, B4GALT5, COL11A1, RNF112, ADORA2B, SMARCAD1, FHIT, SERPINE1, PTGER4, EDNRB, ATR, ATP5PF, SIRT1, TJP1, MIF, DNM2, STK26, PRKDC, ENTPD2, RAPGEF1, TPBG, NCOR1,
DDAH2, MYBL2, C4A, PTK2, SOCS3, CXCL10, EBAG9, SLC7A3, CD226, TRAPPC10, PLPP1, PLD2, YRDC, CDK5RAP3, FBLN1, HEMGN, CADM1, SPTA1, MRPL58, MBTPS1, CHST3, EFNB1, NFKBIB, COL12A1, FUT1,
TRAF2, HSPA8, CD33, USP9X, CMAHP, PRDX1, AHR, CX3CL1, SERF1A, SERF1B, PCSK9, ELP2, KLK2, ALB, KCNK9, ECE1, PPP2R2A, SLC7A2, DROSHA, CAMK2B, TRIM22, MAPK12, SYMPK, DDX21, RAP2B,
RAB1B, TCL1A, SAR1A, ARF3, ST8SIA6, CDK7, CRIM1, KNG1, RPL7A, MAGED1, CCL2, HMOX1, ADAM10, SORT1, CX3CR1, COL4A3, PPP1R12A, SERPINC1, PCDH1, DSP, DECR1, CRKL, NACA3P, CDH5, CDH13,
RASGRP2, EDNRA, HLA-DPB1, MCM8, CHST2, CAPNS1, MADD, LAIR2, GAPDH, MARK3, MAP1LC3B, PTGIS, MT2A, ZNF85, DDOST, SLC7A7, PER3, IK, OPHN1, S100A13, P2RY2, NACA, GSR, DNAH8, TUBE1,
SLC7A6, FSCN3, MARCKS, COL11A2, CYP1B1, SLC7A1, NFKBIE, FSCN2, AGER, CASK, SUCLG2, CD34, ESR2, HMGA2, PRSS8, NDUFAB1, PLCB4, EPO, STK25, SEMA5A, ETS1, SLC7A4, PSG5, ECE2, GLO1,
RELN, DCTN2, SMPD3, COL11A2P1, SDC4, IL18, HADHA, PROS1, BEND3, RIPK3, ANLN, TNS1, CDC27, COL4A2, MAP4K4, LGR5, LAIR1, EGR1, CLU, PAX8, PRCP, EGFL7, SNAP91, CD109, CNOT2,
SFTPD, C1QB, GZMA, CLDN4, FPR1, CD2, CD40LG, PGK1, CREG1, ULBP2, SMARCA4, EGLN2, BORA, NPY1R, ATG5, PDE9A, ABCE1, RND3, MCM3, PHB2, MMP14, CD1E, HADHB, PHLPP1, GIPR,
AGPAT2, OAS1, LAMA5, CCN5, AKT2, IL4, PDGFB, GCH1, ENO1, PRKCA, KRAS, YY1, GUSB, NEU3, TYR, HEATR6, ULBP1, ATG12, REG1A, ATP2A3, PGR, NOTO, IKBKB, PLA2G6, GIPC1,
CKB, TNXB, CYP1A2, EGLN3, GRB2, BRCA1, PF4, RFXANK, SELENOS, TNFSF15, ITGB3, PTPN1, PNMA1, NDRG2, VWF, MMP19, KLRC3, SET, RNASEL, MPZ, ITM2B, AMER1, F10, PIK3CA, FYN,
RASD1, VASP, TNXA, TIRAP, WNT6, PTPN3, FOXA1, DICER1, TFCP2, SIRT2, CD68, FOXP3, HDAC4
